# TCR

Organism: Homo sapiens
Source: NetPath, Enrichment Map gene sets

Genes (191):
ACTR10, MTMR10, LPXN, CARD11, CREB1, PTPRC, MAP2K2, HDAC7, EGR1, BMF, KHDRBS1, TSG101, ELP3, DOK1, CYFIP1, SOS1, LCK, VAV3, PARD3, EPHA3, SYK, PTPN22, MAP2K1, SHB, LDHB,
SHC1, CBL, MUC1, GIT2, PAK1, NCK1, ITSN2, TRAT1, ATP1A1, SOS2, DKFZp434N041, PIK3C2B, NFATC2, IKBKB, HGS, FCRL3, YWHAQ, WAS, JAK3, ACTA1, CRK, CD82, CGN, ARHGEF2, YWHAZ,
PLCG2, ARHGDIB, RAN, WIPF1, DDX49, FLNB, ACLY, GDI2, CD2AP, MAPK14, PXN, ADAM9, ARHGAP35, PRKD2, CABIN1, NUCLEOLIN, RAPGEF1, GSK3B, GOLGA5, ENO2, HSP90AB1, NFAM1, ZNF404, PRP4K, ANXA11,
LDHA, SRC, RELA, SKAP1, PTTG1IP, MAPK3, RIPK2, CASKIN2, PGAM1, DDX3X, STK4, RAP1A, ELMO1, LAX1, TFRC, CREBBP, PIK3AP1, STAT1, LAT, EVL, ARHGEF7, RPS6KB1, CTLA4, NFKBIA, ERBIN,
ADA, PTK2B, DYRK1A, PTPN6, CD84, SIT1, MAPK7, PRKD1, BCL10, CRKL, CD5, TUBB, SH2B3, LYN, CD3D, MAPK11, CALM1, ICOS, LCP2, MAP3K8, TUBA4A, BDH1, TXK, RAF1, ZAP70,
R3HCC1L, GRAP, STAM2, GAB2, ITK, INPP5D, DNAJB1, UNC119, PIK3R2, PLCG1, TUBA1A, FYB1, VASP, LY9, TRIM25, VAV2, EPRS1, DYRK1B, NFKBIB, CHUK, CCT8, PSTPIP1, UBASH3B, MAPK1, ATF2,
STK39, VAV1, ANXA2, CD3E, CDK1, FER, PTPRH, NEDD9, NFKB1, CD80, CEBPB, HOMER3, PKP4, SH2D2A, PIK3R1, LNPEP, MPZL1, DUSP3, SDCBP, GRB2, SLA, PTPN11, PECAM1, DEF6, MAPK8,
PKM, CD3G, EIF3M, CD7, CLTC, NFATC1, TEC, DOCK2, WDR1, PAG1, MSL2, DGKA, GRAP2, SKAP2, C9orf78, CD2
